Set: NHP10
Organism: Saccharomyces cerevisiae
Source: YeastEnrichr library PPI Hubs BioGRID 2018
Set type: interaction partners of the named gene

Genes (54):
- ACT1 (actin)
- ARP4 (Arp4p)
- ARP5 (actin-related protein ARP5)
- ARP8 (Arp8p)
- BUD27 (prefoldin-like protein)
- CCR4 (CCR4-NOT core exoribonuclease subunit CCR4)
- COY1 (CCAAT displacement transcription factor COY1)
- DBF2 (serine/threonine-protein kinase DBF2)
- DHH1 (DExD/H-box ATP-dependent RNA helicase DHH1)
- ETP1 (Etp1p)
- FRK1 (protein kinase FRK1)
- GIS2 (mRNA-binding translational activator GIS2)
- HDA2 (Hda2p)
- HHF1 (histone H4)
- HPA2 (histone acetyltransferase)
- HSL1 (protein kinase HSL1)
- HTA2 (histone H2A)
- IES1 (Ies1p)
- IES3 (Ies3p)
- IES4 (Ies4p)
- IES5 (Ies5p)
- IES6 (Ies6p)
- INO80 (chromatin-remodeling ATPase INO80)
- ISW1 (chromatin-remodeling ATPase ISW1)
- ISW2 (DNA translocase)
- ITC1 (Itc1p)
- KIN82 (putative serine/threonine protein kinase KIN82)
- KSP1 (putative serine/threonine protein kinase KSP1)
- MCK1 (serine/threonine/tyrosine protein kinase MCK1)
- MEC1 (protein kinase MEC1)
- MOT1 (DNA-binding ATPase)
- MPT5 (Mpt5p)
- NAB2 (mRNA-binding protein NAB2)
- NHP10 (Nhp10p)
- NNF1 (MIND complex subunit NNF1)
- NUF2 (kinetochore-associated Ndc80 complex subunit NUF2)
- ORC1 (origin recognition complex subunit 1)
- PUF3 (mRNA-binding protein PUF3)
- RIM15 (protein kinase RIM15)
- RSC2 (Rsc2p)
- RSC8 (Rsc8p)
- RVB1 (RuvB family ATP-dependent DNA helicase pontin)
- RVB2 (RuvB family ATP-dependent DNA helicase reptin)
- RXT3 (Rxt3p)
- SLA1 (cytoskeletal protein-binding protein SLA1)
- SPO14 (phospholipase D)
- SRO9 (Sro9p)
- SSB1 (Hsp70 family ATPase SSB1)
- SWR1 (chromatin-remodeling protein SWR1)
- TAF14 (TATA-binding protein-associated factor TAF14)
- TDH3 (glyceraldehyde-3-phosphate dehydrogenase (phosphorylating) TDH3)
- TEF2 (translation elongation factor EF-1 alpha)
- VPS1 (dynamin-like GTPase VPS1)
- YCK2 (serine/threonine protein kinase YCK2)
